ZNF253 (zinc finger protein 253)
Homo sapiens, ChEA3 tissue library, urinary

Content: genes co-expressed with the factor in samples of this tissue

Co-expressed genes (300):
ZNF43, ZNF708, ZNF254, ZNF681, ZNF682, ZNF610, ZNF100, ZNF257, ZNF93, ZNF738, ZNF677, ZFP14, ZNF506, ZNF626, ZNF660, ZNF606, ZNF320, ZNF28, ZNF33A, ZNF91, ZNF90, BMPR1A, ZNF616, RP11-255H23.2, ZNF726,
ZNF429, TMEM170A, ZNF605, ATF7IP, ABI2, RP11-420K14.6, MINDY2, ZNF559, ZNF84, ICE2, ZNF493, CMTR2, TRIM13, KLHL24, ZNF826P, ZNF264, GPALPP1, ZNF430, ZNF260, MBTD1, ZNF329, ZNF615, ZNF431, CCNT2, ZNF141,
ZNF562, ZNF439, KRABD5, UBN2, ZNF675, ZNF844, KATNBL1, ZNF814, AVL9, SENP7, ZMYM2, ZNF195, BNIP3P25, ZNF69, ZNF268, ZNF252P, SCAF11, ZNF587, PIK3C3, ZNF549, ZNF397, KLHL7, IPO5P1, ZKSCAN1, BNIP3P10,
MPV17L, ZNF737, USP8, ZNF808, N4BP2L2, MBD5, NKTR, TBL1XR1, ZNF558, ZNF486, ZNF799, ZNF836, ZNF347, HOOK3, PCDHB13, USF3, MLH3, N4BP2, ZNF776, ZNF250, SCAI, ZNF292, SLC35A3, ZNF321P, DDX6,
CTD-2554C21.2, ZNF107, ZNF85, ZNF611, TFDP2, DPH6, ZNF568, ZNF555, ZNF426, ARID2, ZNF20, ZNF561, POC1B, BRI3BPP1, BNIP3P24, ZNF26, ZNF662, ZNF788P, FNTA, ZNF649, UBE2W, PAPOLG, ZNF160, ARHGAP28, SFT2D2,
QTMAN, ATG14, ZNF542P, ZNF440, ZNF587B, PEX13, CTD-2245F17.3, BNIP3P8, MRTFB, FZD3, CLHC1, MLANA, ANGEL2, RABGAP1L, AC074141.3, ZNF680, USP6NL, SYNRG, SMG1, ZNF813, ZNF197, GK5, TMEM168, ZNF793, ZNF528,
FSIP2, TMEM106B, ZNF880, ZNF492, RC3H1, ZNF570, CCSER1, S100PBP, TSPYL3, TMEM68, POLI, ZNF730, C6orf163, ZNF551, CTDSPL2, BRAF, RUFY2, AQR, POU5F2, ZNF33B, ZNF83, RAB21, DLEU1, BAZ2B, ZNF577,
ZNF623, ZNF470, SPPL2A, EIF4E, ZFYVE16, ZNF280D, UGGT2, ZNF415, ZNF548, THAP6, BTBD7, DTWD1, PCMTD1, CFLAR, RP11-30L15.4, PPIP5K2, SECISBP2, HERC4, ZNF273, GABPB1, SENP6, PSMD10P1, MSI2, RP11-437B10.1, UBXN2B,
TBCK, SOS1, MGA, PCDHGA8, ZNF487, ZBTB37, VPS13B, GPATCH2L, LRIG2, KANSL1, SERINC5, ORC4, ZNF418, ZNF630, ZNF124, AEBP2, TIA1, ZFP82, ZNF714, ZNF564, BPTF, TMEM67, SMAD4, CMYA5, MED28,
ZNF765, C8orf44, THAP5, SLC30A6, SLC24A2, ZNF891, RP11-226E21.4, MAPKAPK5, HDIP1, PCMTD2, NHLRC3, CTC-559E9.6, MAPK10, NPIPB4, TOR1AIP2, KMT5B, ZBED5, NAALADL2, RGS17, RFTN2, STAU2, ZNF134, SUDS3, RP1-168P16.3, TAS2R4,
MCPH1, ZNF443, ZNF876P, BNIP3P27, SBF2, NEDD4, FARP1, ZFC3H1, MAP4K3, SLX4IP, ZNF532, REL, DNAL1, PTPN2, ZNF619, ZNF8, PLEKHH1, ARL17B, ZIK1, GTF2IRD2, OMG, ZNF846, MED17, ZNF780B, SPG11,
REST, SCYL3, ZNF790, AGBL2, AGO3, RP11-346C16.1, RSKR, TSHZ2, ZNF674, ODF2L, RPL9P30, ZNF37BP, PUS10, ZNF345, SUPT20H, ARHGEF12, KRR1P1, GTPBP10, TTYH1, SLC60A2, ARMC8, GTF2I, PLEKHA5, NHLRC2, RP11-313J2.1
